# siRNA 3'-end processing

Organism: Macaca mulatta
Source: Gene Ontology annotations
Aspect: biological process
Evidence codes: IBA biological aspect of ancestor

The process of forming the mature 3' end of a siRNA molecule.

Genes annotated directly (2):
- PARN (poly(A)-specific ribonuclease): involved in, IBA
- PNLDC1 (PARN like ribonuclease domain containing exonuclease 1): involved in, IBA

Identifier: GO:1990432
Synonyms: siRNA 3' end processing; small interfering RNA 3'-end processing
Parent terms: is a regulatory ncRNA 3'-end processing
